Cell type: Splat_379, allen brain
Species: Homo sapiens
Database: Human Reference Atlas ASCT+B tables
Located in: pons
Organ: allen brain
References: Siletti, Kimberly et al. 2022. "Transcriptomic diversity of cell types across the adult human brain." bioRxiv. https://doi.org/10.1101/2022.10.12.511898; https://doi.org/10.1101/2022.10.12.511898

Gene markers (3):
EBF2 OTP SLC6A5
